Organism: Homo sapiens
Source: ChEA3, literature ChIP-seq library
Content: genes bound by the factor in one published ChIP-seq study

Putative targets (2023):
PLS1, TOMM34, SLC2A2, ERMAP, OR4A47, PRR20A, OR5B21, ERVK-6, OPHN1, NINJ2, CSAG2, GOLPH3L, CACNA1A, SDHC, COPA, RFX1, TAS2R38, MAP6D1, PDE4D, CAMK1G, SKIC3, TEX2, OVOL1, EGR4, CHST2,
PHEX, ZNF597, GFI1B, RAB11FIP2, ZNF530, KCNMB2, ZNF431, RAP2B, C9, LHB, DLK1, ACSS2, PLGLB1, TSHZ3, KCNJ8, ZNF71, HNRNPAB, OR4C12, CDC37L1, S100A10, FOS, USP37, INCA1, CD68, C8B,
SELE, ANG, SORBS2, OR5C1, SULT1C2, SLC9C1, NAXD, SCO2, PROKR1, TNFRSF8, SLC1A3, ZNF395, CEP290, FAR1, NSMCE1, TOP3A, PSMB3, TLNRD1, DLGAP2, MAGI3, OR51A2, IL1RAPL2, HNRNPL, ZHX2, ZNF418,
MEIS1, CCL14, SSX9P, MUS81, SLC6A1, DHCR7, ZNF106, LTO1, OTUD7A, ASTN2, CHIA, PACSIN2, OR10A2, ZNG1E, ZRANB3, GLUL, SULT1E1, IP6K1, TRIM25, TEX12, RANBP6, TM4SF1, NOXO1, FOXO3, PLEKHA6,
FREM2, KRT3, TAS2R4, SH3BP4, TNFSF8, PLAT, FOXD4, CASC2, CA6, SHISA5, ITGA4, CAPRIN1, GPRC5B, PPBP, ECH1, SLC41A2, SAP18, TTBK2, CST9, KRT38, CNTNAP2, KRTAP10-5, PEX5, CDK4, GMCL1,
CDV3, GREB1L, PCDHB10, PTMA, ETFBKMT, NUP210, PDIA5, LAMA3, OR10G2, SPOCK2, USP5, SETD6, SAGE1, SPATA19, PSMC5, MUC13, SYP, RAB5B, ZNF439, CNTD1, PTGER4, TOE1, TEX14, PDHA2, CARS1,
IL25, ASCL1, SLX1B, MITF, NSRP1, ENDOV, LINC02897, HLA-DPA1, HRH2, ABHD14B, MTMR1, ANP32A, C1QTNF3, SPTAN1, PIP4K2A, PRX, F13A1, CD46, TOX, IGSF3, ARSF, CNTF, DHX8, SEMA4A, UBE2J1,
FAM135A, FKBP9P1, LCP1, TM7SF3, CDH20, ZNG1C, TAF1C, ESRRG, ARFGEF3, KLK8, RP9, SEPHS2, PRAMEF2, CREB3, LRRC8B, ZNF92, CSH1, FAM74A4, SPANXN1, NR1I2, OR6S1, ARSK, RNF20, RNF14, ADPGK,
CIDEB, CKAP2, PPP2R5A, AKAP4, CYP26C1, IGFLR1, ACKR1, DDR2, ECM1, GIMAP7, AAMP, SSX7, DEFB115, CA8, TLE1, BIN3-IT1, LBR, TARS2, MOB4, TBC1D10B, UBQLN4, TUBB4B, TSC1, APOM, PNMA6A,
VTN, RABGAP1L, ABCA1, GBF1, HNRNPC, GSDMB, CCN5, WNT5B, PTRHD1, HEMK2, BOLA2B, LGR4, CFAP20, IFT80, ZNF749, DSTYK, GREB1, OR2A12, PBX3, VAT1L, MOV10, CYP2C18, ZNF358, FBXO32, CDH16,
MAS1L, PAX9, ZNF41, NLRP12, CLEC18C, NRG3, PRKCH, OR2T10, CBLIF, OR5AU1, GIMAP8, KRTAP19-5, HELB, FCN1, YBX1, DYNLT1, PRG2, OR4B1, ERV3-1, EEPD1, LINC00115, ETAA1, CAPZB, OR11H12, COL4A6,
HYCC1, TMED8, BPGM, ZNF70, GJA5, OR10T2, LVRN, RPL36AL, DENND2B, SLC18A2, GH2, OR1S1, KRTAP23-1, RNF5, CAND1, VASH1, CHI3L1, TEK, MRPS7, PHAX, ADAM2, CCL28, CDCA3, HTR4, OR5AK2,
FGF6, RHOJ, OR14I1, LILRA1, ZSWIM4, ZNF680, COX6B1, SALL4, DOCK8, HADHB, PSMA6, FBXL22, NOTCH2NLA, TMEM63B, CIAPIN1, ACP5, PMCHL2, NEUROD2, SIPA1L2, FMNL3, SPTBN1, SH3GL1, HAL, TSC22D3, MTCH1,
RIBC1, NAV1, SURF6, CLCA2, DDX17, RYR1, SOD3, CDHR5, AR, NR2C2, ATM, SH2D4B, HABP4, NTM, OR4F4, CDK19, OR8U1, PCNX3, FAM53B, PDCD4, ZBTB8A, RABIF, KCNE5, SLC5A6, CES1,
SARS2, AWAT2, GJD2, SH2D3C, OR13C5, EHD1, PRKACA, SIRPB1, KLRC1, KBTBD12, C4orf46, LYST, PCDHB11, TMX4, H2AC1, ANKRD18A, CABP5, OR2L3, IL1RAPL1, PALS2, ATG14, HSD17B7, HERPUD1, TOR3A, OR10H1,
H4C14, EFCAB3, MANBAL, FOXA1, RETREG1, SPRR2D, RUVBL1, CAD, OR5M3, DTX3L, HACD2, ATP6V0D2, ZNF536, SEH1L, DIRAS3, RMDN2, TLE4, IL36G, ADAMTS14, APLP2, DOK7, SAG, SDR9C7, RAB6C, CYFIP1,
SOS2, ZC3H14, SPN, PCARE, ARHGDIA, ABCB9, NFKBIE, CRYGB, BTN2A3P, MTFR1, ANP32E, RGCC, KLF17, AKR1B10, STX17, HSPA5, SENP2, IL36B, MYL11, SSX2, FAT2, CCDC27, KLRC3, ACYP1, JPT1,
CBX5, SLC35A4, DUSP23, GPA33, CHRM5, IKZF2, SCARA5, TMCC2, ELAVL2, PWP1, SPTY2D1, KIF2B, GTSF1L, NDUFA3, ALKBH5, SORCS1, CDKN3, SMCP, SERHL, CST6, LAMC2, MYT1L, BIN2, AUP1, TPRG1L,
OR4C46, TAAR1, MTOR, MAPK8IP2, RNASE4, ASPM, COL4A5, IFT20, CCDC184, SARS1, PREX1, PDE4DIP, ZNF761, RORA, ATF7, USP16, ZNF826P, KLHL5, SIX6, KPNA4, MRPS11, TACR3, CCL11, GPRC5A, KCTD10,
SERPINA5, MYO1B, MED15, CCDC68, MYNN, OR4F21, ABCC13, CXCL14, MYH3, HYDIN, PLA2G1B, PPIF, EHBP1, C5orf34, RPS6KA5, RGS4, IL22RA2, LGI1, HLA-DQB2, LILRB1, EDN1, CALHM6, KIF25, NADSYN1, SYTL3,
CD69, CBFB, PPFIA4, NHLH1, PGBD4, ADAM23, MAP1LC3C, AGPAT1, SLC41A1, DRC2, SYT12, OR2G3, DNAJB14, ADSS2, MED7, PGA5, OR11H1, PIP4P1, SAFB, LEMD1, NHLRC2, MTTP, PRPS2, SLC5A2, PHF14,
TCF7L2, PCDHGC4, RASSF2, ACSL5, C6, CCL4, GPT2, DUSP10, TSNAXIP1, AMBN, NOMO1, ZNF165, DACT1, SUFU, CYP3A43, MAB21L1, TIMM17A, LCE2A, GPR45, SLC25A12, NUFIP2, RBMX, E2F1, ITIH5, C1QL2,
RHOH, TMEM100, MC5R, COX6C, PTPN20, MYOG, NCK1, PIGT, RPUSD3, SP1, B3GNT8, MLH1, AMD1, MANEAL, APPL1, GRB2, LTB4R, HMGB1P1, UTP11, UGGT1, COL22A1, ZSWIM3, GALK2, BUB1, SARNP,
OR1B1, TMSB4XP8, CREG1, SLC49A3, FAM135B, DDX3X, KAT7, TNS3, EXO1, OR2A7, IFITM1, GPX3, COQ9, DGKI, SNX18, RAD18, TNFSF4, HLA-A, PRDM13, GYPA, UTP18, FCGR1A, CEACAM3, SLC43A3, PTGR2,
MRPL15, NLK, MPZL1, CELA3B, OR7A5, NMU, PLEKHH1, IFT56, CLCN6, PRRT3, PMAIP1, GSTA1, EIF4EBP3, SMTN, GRAP, DUSP29, SYT16, INTS7, BZW2, LGI3, OR13J1, TFAP2B, CHAF1B, GARRE1, PC,
GCOM1, DNAJC13, GRB14, EXOC6, CCR5, CT45A1, RADIL, ARSG, MRPL37, ZNF485, ZNF398, DEFB136, MYOCD, LRPAP1, ASCC2, PAK5, ADRB1, ANKHD1, DMC1, DCAF8, SSX3, RAI14, PITPNM2, FER1L6, HBEGF,
SLC2A8, TREX1, SWAP70, OR1L1, TLN2, METTL9, ARL3, MBD3L2, PSMA3, SORBS1, PCGF2, SFPQ, S100P, CR1, ARPC2, MYO1D, SPRY1, MYLK, GNG2, MRPL14, PXYLP1, AGXT2, OTX2, RWDD4, CDKN1A,
ZBTB43, SRPRB, MTHFS, SLC13A4, GOLGA6L5P, TDRKH, FCN2, SULT1A3, NBR1, CLDN11, BATF3, LGALS3, SFTPA2, ATP6AP1, MRPL33, ALG1, CNOT9, SMC4, ARMCX4, TLCD5, TEX13A, TNR, SRRM3, KHSRP, TM4SF5,
ABRAXAS2, NELL1, PRAP1, OR4F5, NMNAT2, CCT8L2, SYNPR, CNBD1, GABRG3, TPP1, PAIP2, ANGPTL7, KRT8P12, FCGR2A, PPP3R2, PCDHGB6, PLD3, BDNF, RNASE3, CARD14, PGAM4, ECRG4, PRPF19, APBA2, BMF,
RBBP6, NPLOC4, LSG1, NIPSNAP3A, HMGN1, FABP7, ERGIC3, ENSA, REXO1, GPM6A, WBP1, GFOD3P, TPRG1, TNKS2, MED30, C16orf89, MGAT2, KRTAP19-4, ROPN1B, ZNF681, PAX6, LATS1, PDIA6, EEF2KMT, MTMR3,
FCRL3, MGLL, CASK, ISYNA1, SPRR3, COL10A1, DZIP1L, TPRA1, SEC16B, DMBT1, HOXB3, P2RY14, OR2T6, GPR12, SLC2A9, YIF1B, ATP2B4, UBIAD1, MTRF1L, VPS36, PPM1K, WSCD2, CALHM2, RYK, RHOD,
TRHR, SCN7A, ORMDL3, SMN1, TMEM25, SIGLEC9, OR2T3, CAPN13, NECAB1, RUNX1T1, PKP1, PDHX, TKT, RPA4, SKAP1, PLA2G2D, UBAP2L, PARVG, NOS2, FYN, SMYD4, FAM111B, DMD, PAX2, CEP44,
KCNK6, HPS4, MATN1, ZNF282, TICAM2, CLIC2, H2BC1, MEOX1, TNRC6B, MTRR, ABCG1, BPI, RNASE2, PCDHGA11, CCDC43, MSI2, NES, BBX, HSD17B10, LHPP, SUMO1, NGF, HOXA2, ANXA4, ZNF317,
CARD8, HNMT, NCKIPSD, MS4A1, KRTAP10-11, ARSD, TNNC2, CEP89, DEFB109A, BMP8A, MINDY1, TNFRSF19, TMED7, OR4C16, IL1R1, TMCO6, NEK6, BNIPL, JPH2, CLDND1, ZNF141, AGL, NMT1, ADH1B, FCRL2,
TRIM51, STARD7, EID2, KIRREL1, CD48, CNOT6L, GDA, CATSPER2, TCEAL3, CEP135, ZNG1A, SCML4, BHLHE41, XRN1, TCERG1, ECE2, TBCEL, CENPA, INPP5A, TRPC5, FSIP1, BPIFB2, AGTR1, ARHGAP6, KRTAP2-4,
IFT81, SOX17, COPZ2, OXA1L, LAIR1, POP4, ABCA7, POLDIP2, HBP1, ARL16, PRKD1, PRH1, FLVCR1-DT, SHLD2, DCD, NOAZFP, DES, UNC79, MTHFR, PAGE3, MS4A7, OR1F1, WBP11, FRMD5, CEACAM7,
CLDN18, SLAMF6, G6PC1, PRRG3, ZFP28, TMEM108, SLC29A2, FAM106A, EML6, OXER1, CLDN12, DOCK1, MYOT, MTF2, HOXC8, PCDHB6, DCHS1, DNASE2B, TCN2, CCDC28A, SYNJ1, JPH1, ZDHHC9, NPSR1-AS1, CNDP1,
OR51B4, TMEM64, IL18, PRMT2, TRIM16, FABP5, NXPH2, LMO3, AMPD3, WFDC6, AAK1, DNAI7, NSG1, CNNM4, NLGN3, LMF2, PAK1, BACH2, CSF2RB, NFASC, NAPEPLD, CCL4L2, ZNF582, ELMO2, SHC4,
FKBP14, MIR4453HG, CRYZL1, RBM15, CRB1, GGT7, PPP2R2D, SIL1, HSPG2, CIAO1, ZBTB20, PNKD, KRABD4, KRT82, H3C11, GPATCH2, ZDHHC21, ZNF709, ACSM2A, CACNB4, STRN, ACTR1A, WWC2, PPM1A, KCNA6,
HLA-DPB1, ZNF8, ACTC1, JTB, OMA1, MRPS23, PARD6B, NR4A3, COLGALT2, NSUN5P2, PHOX2A, ARHGAP24, SLC25A24, FLACC1, STRIP2, SPDYC, GCNT4, TXNDC16, TXNDC12, PCNX1, PLPP3, HTRA2, PRICKLE2, SGK3, MPP1,
PRKAG3, PDCD2L, OR4M1, GPR55, CCDC73, TEP1, WHRN, GPR37, RSPH3, UBE3B, SETMAR, FAHD1, BMP1, SYTL5, ALG8, EHF, TEX29, ELK4, GCLC, MBIP, CACNG2, PRCC, OR5M8, ZBTB25, UPRT,
SFXN5, TMEM26, OXR1, TPRX1, SPAG7, KLHDC8A, TEX101, RGS17, ZNF550, SUPT4H1, NAGLU, FAM110D, GLB1L3, YTHDC2, OR14K1, KRT32, IGSF1, PSKH1, ART3, OR5AN1, CAPN3, AKAP3, RGS20, NFE2L1, MX1,
S100A11, RBP1, METTL4, CXCR1, UVRAG, MCEMP1, RBP2, ARL4A, DLG2, OR2F2, EIF2A, IL10, BMP10, BATF, ACOT8, IL38, PPIAL4A, REG1B, NPB, GAB3, RFX4, MS4A4A, PDYN, ADAMTS17, TRIM45,
FKBP8, H4C16, SLC22A14, IRX5, CAV3, AK2, OR5B3, CTDP1, LIX1L, KLHDC3, LRRC2, PRR5, OR52E2, OSCAR, B3GALT5, LGALS9, GSPT2, DYNLL2, KRT34, TIAM1, FLNC, PRKACG, OR4D10, TARS1, OSBPL2,
DEFA1, PTCHD4, ASPSCR1, EID1, MED21, KRT1, RNF6, NRG1, TMEM151A, ADGRV1, DKK4, PLPP4, GALNT17, CREB3L4, LYPLA1, PSME3IP1, RGS12, CDC25C, SPSB3, LAPTM4B, ASPRV1, NSUN3, TSHZ1, NPAT, MLANA,
SCAND2P, EDF1, MYOZ2, TCEAL9, PLGLB2, ZIC1, HMGCS2, AKAP13, ZNF613, PLA2G5, CD300LB, PCDHGC5, REG4, CERK, HEYL, EMILIN2, FAM90A1, TRAPPC11, CD180, TMEM14C, CCDC3, GEMIN4, CHRNA1, MS4A6A, ZNF226,
SRM, MTMR7, APOA2, SMC1A, BCAT1, GPX2, ATP9A, DEFA3, SOX5, CCT3, ZNF655, KLF5, TRIP10, DNAH5, ARR3, OTUD5, MST1R, LRRC8D, FOXE1, SLC25A25, OR4C6, KLK1, NOCT, BCL7C, OR2AG1,
OTULINL, CACNG1, MYO5A, PNLIPRP1, GPANK1, H4C3, PAX4, F11R, CYB561D1, GAS7, PFDN1, LCN15, MGP, VSX2, ASB11, TRAFD1, FOXR2, RBM4, PTGER2, OR4L1, SULT1C3, OR6B1, GGA3, ZNF790, CPNE1,
ITSN2, RSPRY1, CACNA1B, RABGGTA, OR5P3, GPR108, HLA-DRB5, LYSMD2, PBXIP1, CABYR, GKAP1, LRRC15, POTEB, MGAM, DACH1, KCNA4, IL1A, AMZ2P1, THSD4, SEC22A, DYNLRB2, TMEM229B, FAM9B, ZNF678, SRPX,
ST8SIA1, APOBR, KRT36, CLN3, PLEKHH2, EIF4A1, LHX8, HACD4, PCDHGC3, HSD11B1, LTN1, OR13G1, ALPK3, MAS1, IVNS1ABP, CHRNB2, SCT, PDZD7, GRK3, MRFAP1, SINHCAF, FICD, OR1D2, MRPS5, PIP5K1A,
INTS4P1, OR4K5, ST3GAL5, ZNF365, RHOU, ZBTB7B, SP6, ACSS3, ZNF277, GJD4, FAM47B, BMP4, ITGB3, ZIC4, CAPN9, LY6G5B, DEFB104A, CHRNE, BCAS1, FKBP3, WDR5B, KIF4A, PLG, OR8U8, SNX2,
THUMPD1, GTPBP1, ZNF595, NIPAL3, CHMP4C, KRTAP4-11, KIF12, DOCK4, FGFR1OP2, HAGH, HOXB9, KRT23, KIF22, CLEC4F, GABRA1, PACSIN3, OR6C65, TSSK4, HNRNPUL1, CCL3, OR5H15, ZBTB1, ZNF229, DOK2, STARD13,
BOLA2, OR2W1, OR4S1, NUBP2, ZNF593, MSRA, SPRED1, OFD1, SUMF2, CHAF1A, ZNF236, SIM1, FBXW10, SPATS2L, CEACAM6, YIF1A, CCL15, MAP3K12, LRRCC1, BMS1, FHIT, HNRNPK, HADHA, MTRFR, SNX31,
AP3M2, ZMAT3, COMTD1, RAD54L2, EMID1, TMEM178A, TOMM40L, PPAN, SPATA17, PKP2, FAM153A, SLC18A1, CDX1, MMP20, DAPK2, FZD3, VPREB3, EPPIN, CBY2, HFM1, SFXN3, ADHFE1, VTI1A, SPTBN2, TMEM161A,
TNFAIP1, SEMA3A, MAP3K15, PAQR3, SLC39A11, LHCGR, TARBP2, REEP1, SP3, ZNF763, OR9I1, IKBKE, PPFIBP1, PNMA1, GOLGA2P11, PLXNA4, EPM2AIP1, ANGPTL6, WFDC9, ZNF564, PTAFR, MAOB, ALDH7A1, HMX1, PXMP4,
SERP1, ST14, NTSR2, RASGRF2, NPR2, CDH26, CD300E, ZNF281, USP54, PI3, UBQLN3, AKAP14, CLCN1, ACY3, FUT9, MPZ, IDS, PECR, ZNF679, PCDHA13, PLEKHA8, SPECC1L, ESM1, JOSD1, FPR2,
SLC6A13, ADAM19, ZC3H10, SPRR1B, PLEKHG7, ILKAP, GPR19, CHST7, CYB5R5, AIFM1, GYPE, C1QTNF2, MPP4, RNASE10, DNAJB5, ETV1, AKAP8L, FMO3, CCDC14, PACRG, DCTN4, ZMAT4, CBLL2, TMX2, R3HDM1,
FZD2, IRF6, RASSF8, BAG6, OTUB2, ITIH6, TTC23, TJP2, NR0B1, PITX3, ZNF142, MAD2L2, ASIC2, TRAPPC2, SLC71A3P, DAW1, SLFN5, ARL17A, THBS4, PHF6, ATP13A4, C2CD4B, GABBR2, FHDC1, PTPN18,
ALG10, CSH2, ZSWIM1, KRTAP8-1, SDHA, RP1, IGSF22, TMSB15B, ANO10, RFX6, TRIM31, OR52E4, JUP, SNX16, UGT1A3, PLA2G12B, CXCL3, LGMN, KRT4, HADH, HTR2A, KHDRBS3, PHTF2, TRIM55, HNRNPA1,
TSPYL5, RPRM, AKAP6, TAGAP, BSPRY, PARP2, FLAD1, ZDHHC12, NKX3-2, DCTD, HLTF, G3BP1, OR51T1, LY6K, LENG9, DIO1, ARG1, OR2T27, NEMP1, MAP3K11, ADORA1, CP, TDRD5, PKD1L1, MRTFA,
TYRO3, RBP3, SGO1, CKAP4, FAH, PHOSPHO2, EMB, ARFGEF2, PPP1R3D, WNT2, CHST8, GABRB3, RUMY1, ASB12, GPR150, SARM1, ZNHIT2, OLFML3, SEC23IP, DHRS13, ATP11B, DAB1, SHMT2, VPS45, CPNE8,
ASPH, MUTYH, KRTAP9-2, ANOS1, GPR87, SFXN2, NOVA1, ARAP1, DCLRE1A, GLRA3, ZNF718, COL6A5, NELFE, RANBP10, HSPBAP1, FMO4, LIMS3, WNT5A, PTTG2, RGS10, CDH12, HLA-G, MAT2A, SPIRE1, RAB33A,
B4GALNT1, KRT81, LRRC28, MAX, PIWIL2, CMTM5, ELOA3P, ITFG2, ECHDC1, USO1, LAMTOR2, ENPEP, FAM86C1P, HINT1, TOP2A, ZBP1, XKR4, BBS1, BCAS3, PITX2, LMTK2, SEC14L1, YIPF1, OR10P1, EDDM3A,
TEAD4, ATF7IP2, OR5M11, ANKRD7, CAPN5, WDR87, FCER1A, DIABLO, OSBP, PADI2, P2RY10, OR13C9, KCNK5, FBXO40, RXRG, KRTAP12-4, SLC16A7, GIMAP6, NR1H4, CCL16, ABHD14A, MORC2, DOK5, PRDM7, PMP22,
WWOX, SULT1A4, NDUFB8, FAM161A, ELMO1, PDILT, THAP3, TIPE3, NUMB, H2AZ2, BTF3L4, RFX7, CNTN1, CFAP52, PRPF38B, ABHD10, HYAL1, ATP5F1B, SLC25A35, UNC5D, TCL6, ICOS, MRPS12, ZNF695, MYO1A,
MBNL1, CELF3, TERT, ZP4, OPRD1, P2RY6, POTEA, STK4, SLC22A24, OR2T33, ARHGAP39, OR5D14, ZNF384, SOX9, IL4R, ZNF648, SRGAP2, TMEM60, KRTAP12-3, FRMPD2, TRIP11, OR4K17, SLC6A14, TTLL2, TRIM4,
GHR, KLF13, MECP2, TWF1, LCE1E, GOLGA2P10, ZNF674, ETFDH, MSH5, RBMS3, ANKZF1, HDGFL1, CA1, OR5M10, SSNA1, ZNF182, WFDC5, TUB, GARIN3, PREPL, CD38, OPN5, RFT1, LINC00652, UPK1B,
KCNE2, FHL3, MAIP1, IL9R, GFER, CLEC4M, PSMC4, U2AF1L4, RAD51C, GALNT16, BCL2L1, SLC7A3, CDRT4, KIR2DS4, BTBD7, TIMM10, BTNL9, RPL41, CTSK, PLEKHG3, KIFAP3, RAB11B, RAB7A, GPSM3, MRPL55,
RASAL2, EDN3, DCLK2, IL37, SKIC2, OIT3, ZNF513, POU2AF1, KCNA3, UTP20, OR10A3, SIPA1L3, OR1N1, TAS2R40, PXDNL, BCL6, KATNAL2, MED19, UBA2, INTS4, HACL1, CFC1, TFF3, RGS3, SNX11,
LRSAM1, IL20, CD8A, OR4F3, SLC10A4, PRUNE1, NRN1L, FBXO16, IFI44L, OR12D3, KLK14, GPR158, RHOBTB3, NUDT9, DOP1B, KCNJ6, ORMDL2, NIPSNAP1, HMGB4, SLC39A1, PHACTR1, CTF1, FLVCR1, PDZD2, GJA8,
OR2A5, LAYN, OR5B17, VN1R1, PPP3CB, NPR3, SIRPA, MC3R, C1orf220, MBTD1, CFAP263, LECT2, TBX22, SLC35B1, NUMA1, SLCO2A1, ACTA1, RSPH4A, NOMO2, HNF1B, ZNF587, OR2A14, ZNF609, SLC49A4, ARHGEF38,
TES, ANKHD1-EIF4EBP3, DMAC2L, LY86, THOC3, UGP2, BPNT2, TVP23C, VGLL1, L1CAM, PARP9, FBXW7, ZNF449, GLI2, SYT14P1, COXFA4L2, AFG2B, H4C13, CMA1, BMP3, ANKRD35, STIP1, CFL1, SPINT2, ARSJ,
TF, KLF9, DNAL4, S100A8, MRPL46, ELSPBP1, HGS, MS4A2, POU1F1, CPA3, UBE2E3, KCNAB1, IL19, GLT1D1, BTD, EPHA7, KHNYN, ZNF410, DNAI3, PARP8, ATPAF1, TLN1, WFDC2, TSPAN10, PDE1A,
HGD, CLIC1, PODN, SLC9A6, MRPL9, LDAH, BCS1L, MOG, EFNA1, ITSN1, B3GALNT1, ALDH4A1, DUSP12, SDF2L1, XPO7, SH2D4A, GIP, PCF11, CLSTN2, ANKRD45, MNDA, ZYX, EVA1A, MACO1, A4GNT,
SPA17, HORMAD1, SCAMP3, PHIP, SLC9A7, G2E3, ZNF639, SERPING1, FANCM, MAGEB10, NAIP, KCNC2, CPA2, GDAP1L1, SPDYE2, CNOT3, OR51M1, DEFB127, CSNK2B, EVI5L, IWS1, PARP6, DNAJC19, PGLYRP1, TAS2R3,
PGK2, SERINC3, NAP1L2, ZNF691, LPA, MS4A6E, DQX1, PCLAF, MRFAP1L1, SLC25A42, RFPL3, TXNIP, LINC01101, HSD3B1, ZNF208, RPS9, LAMB3, OLFM4, OR10A4, TTC1, WIPF1, KCNC4, HAO1, CRACDL, PCDHGA10,
IRS4, SEC14L3, CAPSL, TYW1, SBDS, LIN37, ERAP1, RNF175, PSMD3, L2HGDH, C20orf203, DCAF7, LMBR1L, ZFAND2B, DTNB, TNRC6A, DDI1, LPAR3, TM4SF18, USH2A, OR8B4, STK38L, ACSM5, DCAKD, ZNF567,
ZNG1B, AMT, PDXDC1, CT45A6, LAX1, OAZ3, PPM1B, LAIR2, PTPRO, STOM, CCNB2, SFTPC, GRIN3A, ISX, SLC26A7, MEA1, MRPL49, ASCL4, GARNL3, CMAS, RBM19, LRFN5, PAEP, ADORA3, SLC24A4,
MFAP3L, APTX, FBLN5, SLC23A2, TPO, RETNLB, ZNF335, PATL1, MAGEA2, DEFB121, H2AJ, DUSP21, ARVCF, SAP30, ZBTB10, CCR9, ALDH2, ACTRT3, OR10V1, SELENOI, LNPK, AGXT, MAMDC2, COPZ1, GNPNAT1,
NCSTN, NT5C1B, APIP, NDUFA9, ALKBH3, SFTPA1, KMT5C, SETD9, SNTG2, SIRT5, OR13C2, GYPC, KPNA1, SPTLC2, APBB3, PGBD5, EXOC8, EIF2AK3, PRKAR2A, DNM2, UCP2, ABL1, DSCAM, WIPI2, ZBTB14,
KRTAP19-7, EDA, DLGAP5, SUN5, CHST15, ZNF540, LRTOMT, TBX3, TSPAN3, LRRC37B, ZNRF2, FBXO8, OR2M2, KLF8, SLC66A1, PLD5, DXO, TLR3, TRAIP, STX8, TOPBP1, GPHB5, B9D2

Experiment (factor, PMID, method, cell type, species): PBX1 22567123 CHIPCHIP OVCAR3 HUMAN
